GO term: positive regulation of leukocyte mediated cytotoxicity
Species: Homo sapiens
Database: Gene Ontology annotations
Description: Any process that activates or increases the frequency, rate or extent of leukocyte mediated cytotoxicity.
Identifier: GO:0001912
Synonyms: positive regulation of immune cell mediated cytotoxicity; positive regulation of leucocyte mediated cytotoxicity; up regulation of leukocyte mediated cytotoxicity; up-regulation of leukocyte mediated cytotoxicity; upregulation of leukocyte mediated cytotoxicity
Parent terms: is a regulation of leukocyte mediated cytotoxicity; is a positive regulation of leukocyte mediated immunity; is a positive regulation of cell killing
Regulates: positively regulates leukocyte mediated cytotoxicity
Child terms with annotated genes: positive regulation of antibody-dependent cellular cytotoxicity (1); positive regulation of T cell mediated cytotoxicity (34); positive regulation of natural killer cell mediated cytotoxicity (25); positive regulation of microglial cell mediated cytotoxicity (4)
Aspect: biological process
Evidence codes: IEA electronic annotation; TAS traceable author statement

Genes annotated directly (2):
- IL12B (interleukin 12B): involved in, IEA
- NOS2 (nitric oxide synthase 2): involved in, TAS PMID:10450191

Further genes annotated to more specific terms (54):
- ULBP1 (UL16 binding protein 1)
- KLRC1 (killer cell lectin like receptor C1)
- IL23R (interleukin 23 receptor)
- HLA-DRB1 (major histocompatibility complex, class II, DR beta 1)
- KLRC4 (killer cell lectin like receptor C4)
- TYROBP (transmembrane immune signaling adaptor TYROBP)
- HLA-C (major histocompatibility complex, class I, C)
- RAET1L (retinoic acid early transcript 1L)
- IL12RB1 (interleukin 12 receptor subunit beta 1)
- IL21 (interleukin 21)
- CD160 (CD160 molecule)
- ULBP3 (UL16 binding protein 3)
- KLRD1 (killer cell lectin like receptor D1)
- MR1 (major histocompatibility complex, class I-related)
- SLC22A13 (solute carrier family 22 member 13)
- LAMP1 (lysosome associated membrane protein 1)
- IL23A (interleukin 23 subunit alpha)
- NCR3 (natural cytotoxicity triggering receptor 3)
- CD1C (CD1c molecule)
- HLA-H (major histocompatibility complex, class I, H (pseudogene))
- ULBP2 (UL16 binding protein 2)
- PIK3C3 (phosphatidylinositol 3-kinase catalytic subunit type 3)
- AZGP1 (alpha-2-glycoprotein 1, zinc-binding)
- ITGAM (integrin subunit alpha M)
- KLRK1 (killer cell lectin like receptor K1)
- XCL1 (X-C motif chemokine ligand 1)
- KLRC3 (killer cell lectin like receptor C3)
- CD1D (CD1d molecule)
- CYRIB (CYFIP related Rac1 interactor B)
- KLRC2 (killer cell lectin like receptor C2)
- FADD (Fas associated via death domain)
- HLA-A (major histocompatibility complex, class I, A)
- CD1B (CD1b molecule)
- RAET1G (retinoic acid early transcript 1G)
- PVR (PVR cell adhesion molecule)
- CD1A (CD1a molecule)
- HLA-DRA (major histocompatibility complex, class II, DR alpha)
- CRTAM (cytotoxic and regulatory T cell molecule)
- HLA-F (major histocompatibility complex, class I, F)
- SPI1 (Spi-1 proto-oncogene)
- IL12A (interleukin 12A)
- STAP1 (signal transducing adaptor family member 1)
- HLA-B (major histocompatibility complex, class I, B)
- HLA-G (major histocompatibility complex, class I, G)
- CD226 (CD226 molecule)
- RASGRP1 (RAS guanyl releasing protein 1)
- HLA-E (major histocompatibility complex, class I, E)
- NECTIN2 (nectin cell adhesion molecule 2)
- AP1G1 (adaptor related protein complex 1 subunit gamma 1)
- RAET1E (retinoic acid early transcript 1E)
- STX7 (syntaxin 7)
- CD1E (CD1e molecule)
- SLAMF6 (SLAM family member 6)
- CADM1 (cell adhesion molecule 1)
